Organism: Homo sapiens
Source: Alliance of Genome Resources disease annotations
Evidence codes: IAGP association of genotype and phenotype; IEA electronic annotation

Associated genes (1):
- GATAD2B (GATA zinc finger domain containing 2B): implicated via orthology, IEA based on Gatad2b (Mmu) | implicated, IAGP

Disease: GAND syndrome
An autosomal dominant intellectual developmental disorder that is characterized by global developmental delay apparent from infancy, with motor delay and moderate to severely impaired intellectual development and that has material basis in an autosomal dominant mutation of the GATAD2B gene on chromosome 1q21.3.
Identifier: DOID:0070048
Synonyms: autosomal dominant intellectual developmental disorder 18; autosomal dominant mental retardation 18; autosomal dominant non-syndromic intellectual disability 18; GAND; MRD18; SEVERE INTELLECTUAL DISABILITY-POOR LANGUAGE-STRABISMUS-GRIMACING FACE-LONG FINGERS SYNDROME
Parent terms: is a autosomal dominant intellectual developmental disorder
